# SNAPC5 (small nuclear RNA activating complex polypeptide 5)

Organism: Homo sapiens
Source: ChEA3 tissue library, cervix
Content: genes co-expressed with the factor in samples of this tissue

Co-expressed genes (300):
KRABD2, DENND2B, PROZ, SPATA32, RP11-849F2.7, PGBD5, CABLES2, AKR1B1P6, RPL7P35, FOXL1, FOXC2, MCCD1, RP11-739N20.3, RP13-672B3.5, GNAT1, BNIPL, FABP2, SLC25A2, RP11-434I12.5, RP11-713C19.1, CELA2A, RBPJL, RP4-597N16.1, DUSP4, CELA2B,
ATP2B2, RP11-681L4.2, KLF10, KRT8P29, RP11-313H3.1, ODF4, MGAT4C, COLEC11, TMBIM7P, ADAMTSL4, CFAP74, COL23A1, MATN4, RP11-681L4.1, GSTO2, PRR13P4, PKLR, AC005477.1, MRPL32P1, RP11-486O13.5, NUAK2, VHLL, MAP2K3, RP5-930J4.5, PRKCE,
MROH2A, RP11-559N14.6, RP11-618M23.1, ABCG8, AC073072.6, MED28P1, TTC21A, AC020550.7, CAND2, SLC23A1, TP53TG5, CTB-10G5.1, OPALIN, CRB2, RP11-215P8.1, SLC6A13, RP11-59H1.1, NPM1P46, LCT, FCF1P6, FNDC7, RPSAP71, CMKLR2, TPRKBP1, RP11-179H18.8,
RP11-534P19.1, RPL39P5, CMIP, RP11-1167A19.6, AL590762.6, RP11-255B23.1, SOWAHD, AMPD1, KIF17, CACNG5, ITGB1BP2, LDLRAD4, IFNA7, GNAI2P2, ACTBP14, CFAP141, PHOX2B, RP11-294L11.1, CTC-311G1.1, METTL25B, AC133644.3, OR11H4, TRPS1, MCF2L, COX6CP11,
AP000648.6, AC064836.3, MPL, PI4K2A, OR10B1P, SCN3B, RP11-158M2.6, DRC9, RP11-270F18.2, RBM47, CAPN12, ITIH2, TEX101, METRNL, RP11-472E5.3, BICD1P1, RP11-40B20.1, FHL2, RP11-184C23.4, KRT18P35, THEMIS3P, RAPSN, QRFP, WDR95P, SSX7,
CTD-2552B11.3, OR7E23P, THRAP3P1, OLFM1, AC073551.1, ITPRIP, KLB, AC064853.3, VWA3A, DIPK1A, RP11-294J22.5, FCAMR, OR11M1P, MKI67P1, RP11-712L6.8, RP11-391L3.5, PCID2, ITIH1, TUBD1, MAMSTR, B3GAT3P1, RP1-182O16.2, TEX13C, COX4I1P1, SLC8A3,
TMEM247, CTC-311G1.2, GRTP1, RPL15P4, AK3P5, RAB3C, EFCAB8, RP11-546B8.1, TMEM190, TNP2, AC002056.3, CNTN2, HLA-V, GHSR, OTP, XXBAC-BPG16N22.5, DBX1, KARS1P2, RP11-407N17.2, ANKRD20A19P, SLC25A39P2, ENTR1P2, RP5-1099C19.2, ONECUT1, COP1P1,
TKTL2, IFNWP18, DRD3, RCC2P8, CSNK1E, CTD-2515H24.1, NDUFB8P2, HMGB3P5, GS1-124K5.9, CTD-2233C11.3, EPGN, TNN, AP001425.14, TBXT, AC083855.5, SMARCE1P3, TTLL9, PPIAP25, MOCS3, AC092066.6, RP11-63P12.2, CTB-49A3.1, CCR12P, DUXAP6, ITIH3,
ADAM5, GNG7, HNRNPA3P9, CHMP1B, GNAL, RAD23BP2, MTRNR2L11, NATP, AC019206.1, TMPRSS7, RP11-639E23.1, TSLIG2, CH17-124M20.1, DLEC1P1, C1orf56, CDC27P1, RP11-553L6.3, MSH4, RP11-1084J3.1, MAP3K19, RP11-59D5__B.3, IFNWP9, ASB11, MLLT11, RPS15AP7,
ISG20L2, CH507-254M2.4, IFNA10, KRT8P28, PIGCP2, IFNWP15, RPSAP69, F13B, OR7E41P, TGM6, CDC42EP2, SNRPGP8, EFL1P2, SFTPA1, KLF3P2, SLC26A5, AC079305.5, OR5AU1, GLDCP1, CA14, RP11-666A8.11, RP11-79P5.10, RFKP2, SLA2, RP11-462D18.2,
RPS6KL1, RP11-203I16.7, SLC9A3P3, RPSAP67, ACE3P, RP11-685B14.3, SYS1, BEST4, TRIP13, INF2, RP11-49I11.2, MRPL24, RP11-75N20.2, OR6X1, GP1BA, SLC25A20P1, MINDY1, RPS23P5, OR2AE1, NR5A1, CYP51A1P2, SPDYE2B, RP11-430C7.2, ESRRG, F9,
LRGUK, ASS1P5, MTCO2P5, IFNA17, FBXW10, CTC-571O20.1, SCGN, MLNR, RPL29P14, NDUFB10P1, RP11-201O14.2, ERVW-2, CCDC38, LAGE3P1, PHLDA3, MECOM, RP11-409C19.2, CTD-2267D19.7, ZC2HC1B, CHRNA1, RP4-713B5.2, LHFPL4, SLCO1C1, RP11-117N2.2, FAM181B
